GO term: pre-B cell allelic exclusion
Species: Rattus norvegicus
Database: Gene Ontology annotations
Description: Expression of a single heavy chain allele during pre-B cell differentiation.
Identifier: GO:0002331
Synonyms: pre-B lymphocyte allelic exclusion
Parent terms: is a regulation of gene expression; part of pre-B cell differentiation
Aspect: biological process
Evidence codes: IEA electronic annotation; ISO sequence orthology

Genes annotated directly (3):
- Atm (ATM serine/threonine kinase): involved in, ISO
- Rag1 (recombination activating 1): involved in, IEA; ISO
- Rag2 (recombination activating 2): involved in, IEA; ISO
